# G protein-coupled GABA receptor complex

Organism: Gallus gallus
Source: Gene Ontology annotations
Aspect: cellular component
Evidence codes: IEA electronic annotation

A protein complex which is capable of G protein-coupled GABA receptor activity. In human, it is usually a heterodimer composed of GABA-B receptor subunits 1 and 2.

Genes annotated directly (1):
- GABBR2 (gamma-aminobutyric acid type B receptor subunit 2): part of, IEA

Identifier: GO:1902712
Synonyms: G-protein coupled GABA receptor complex
Parent terms: is a G protein-coupled receptor dimeric complex; is a GABA receptor complex
